Sec62/Sec63 complex
Caenorhabditis elegans, Gene Ontology annotations

A protein complex involved in the posttranslational targeting of proteins to the ER. In yeast, it is a tetrameric complex consisting of Sec62p, Sec63p, Sec71p and Sec72p.

Identifier: GO:0031207
Synonyms: ER protein translocation subcomplex; Sec62/63 complex
Parent terms: is a membrane protein complex; is a endoplasmic reticulum protein-containing complex; part of endoplasmic reticulum Sec complex
Aspect: cellular component
Evidence codes: IBA biological aspect of ancestor

Genes annotated directly (1):
- dnj-29 (J domain-containing protein): part of, IBA
